# NKX2-2 (NK2 homeobox 2)

Organism: Homo sapiens
Source: ChEA3 tissue library, prostate
Content: genes co-expressed with the factor in samples of this tissue

Co-expressed genes (300):
GSTM3P1, FSCN2, DLX1, BRSK2, GHRHR, B4GALNT4, OACYLP, RGS11, GOT2P1, MAPK8IP2, KISS1R, GRID2, PPP1R12BP2, OFD1P10Y, OFD1P9Y, ZNF30, GLO1, RGPD3, EPPK1, AC009947.2, ISX, RP11-12A20.4, ASZ1, F5, MYT1,
DLG2, DAPL1, MAP9, RP11-546M4.1, ATP8A2P1, INPP5J, KB-226F1.4, AC009947.5, NUP58, WDR24, TRIQK, GDPD1, AC007322.7, HACD2, TPPP3, ACP4, RBMY2AP, PRYP3, DCST2, PGC, RP11-549A6.1, CHST2, RIMBP2, NOX1, TRIM14,
NRN1, ANKRD30A, FPR3, CDY14P, CDY23P, CRYBA4, CCDC144NL, CTD-2521M24.13, ANKRD13B, ADGRF5, ETV4, ELOCP11, ELOCP16, PRY2, CNNM1, USP9YP19, SPIN4, USP9YP11, XKRYP4, XKRYP5, ENTPD2, RP11-427G18.1, PLPP5, RP11-758N13.3, OFD1P12Y,
TBKBP1, RP1-127L4.10, DPP3P2, REREP2Y, ERLIN2, RP11-388K12.3, LNX1, FRS3, TBX1, CDY12P, CDY13P, RPL7P16, IFI27, ELOCP15, ELOCP8, RBMY1J, FBXL16, RP11-665E10.5, SNAPC4, CPAP, WNT2, SETP21, ZSCAN1, EPB41L4B, LINGO3,
FOXB2, ENOX1, CA4, TMEM45B, CCER2, ZNF385B, RBMY1F, XKRYP6, BHLHA15, TMEM161BP1, AC011330.5, TSPY12P, CDY15P, SCNN1B, FAM81A, H2AP, EGF, GUCY1B1, ARHGAP6, PHGR1, MAGEB17, KLK14, PPP1R12BP1, BARX1, RCC2P6,
FGF7P2, UBE2E1, LRP5L, SLC5A1, OR7E89P, TBC1D30, AC026348.1, RP11-49C9.2, CPT1A, NME3, TESMIN, GTF3A, CFAP53, ZNF534, RP11-115N12.1, ELOCP17, GNB4, POLR1D, RBMY2HP, ABCA2, CADPS2, CHTF18, RNF148, ASH2L, COG1,
TMTC4, EFNA2, LOC401913, PMS2P3, RCC1, LRGUK, CXADR, GOLGA6L16P, TRABD, HPN, AC000041.10, RRN3, RHPN2, EML6, POLR2M, GUCY1A1, RP1-261G23.4, CTA-246H3.11, DDHD2, XKRX, SLC5A12, VASN, TBC1D3, TELO2, RP11-195B21.3,
RNF208, SPG21, GATA2, PPFIA3, ABHD17AP6, RPIAP1, WDR13, IGLVIVOR22-1, FN1, AC000095.9, PPP3R2, RP11-690C23.4, MTND2P33, IL9RP3, CDK5R1, ABCB6, RPL39, STRCP1, CBX2, CCDC183, PRR22, KAT2A, XPO6, PODXL2, H2AC25,
INSIG2, AJM1, NR0B1, RBMY1KP, RBMY2JP, IRX4, FASN, USPL1, EHD3, FYB2, MCRIP2, PRAC1, PKP3, RP6-24A23.6, LMNTD2, QSOX2, DIPK1B, MAPK15, OFD1P13Y, SHISA2, TRGJP2, SLC43A1, CSNK1E, HPSE2, EIF2A,
ZNF792, AC016694.2, CH507-9B2.3, IL17D, FZD9, CTC-458A3.1, LEMD3, SNX4, WNK2, RP11-80F22.8, TNFRSF11A, AADAT, USP9YP30, USP9YP13, TTLL12, RP11-228M15.1, CYCSP24, SHISA8, RPL23AP63, HERC2P11, LAS1L, WNT8B, WDR45B, USP9YP12, ATG9B,
ACTG1P3, SYTL5, YJEFN3, MTMR6, IL9R, SNX18P9, USP18, EIF3D, USP9YP17, WDR90, RMI1, AC004383.3, BBOX1, CAMSAP3, MTA1, RHBDD3, AMH, WWP1, LSM14B, RNF138P1, NOXA1, SCNN1G, STX16-NPEPL1, RBMY2YP, PLPBP,
HTR3A, RAB3D, SEPTIN5, AGAP12P, RPL39P40, TOP3A, LYPD6, WIZ, SAPCD2, AC007274.2, RP11-704M14.2, HDHD5, PDXP, IGFBP2, FAM13A, PLXNB3, H1-10, AC006033.22, EPOP, AC007274.5, PRR36, STK39, TMEM135, UTP18, PROZ
